# stress-activated MAPK cascade

Organism: Homo sapiens
Source: Gene Ontology annotations
Aspect: biological process
Evidence codes: IBA biological aspect of ancestor; IDA direct assay; IEA electronic annotation; IMP mutant phenotype; TAS traceable author statement

A MAPK cascade that starts with the activation of a stress-activated MAP kinase cascade.

Genes annotated directly (16):
- CCM2 (CCM2 scaffold protein): involved in, TAS PMID:16037064
- CRYAB (crystallin alpha B): involved in, IEA
- IKBKB (inhibitor of nuclear factor kappa B kinase subunit beta): involved in, TAS
- MAP2K6 (mitogen-activated protein kinase kinase 6): involved in, IDA PMID:8663524; IDA PMID:9218798
- MAP2K7 (mitogen-activated protein kinase kinase 7): involved in, IDA PMID:9535930; IBA
- MAP3K13 (mitogen-activated protein kinase kinase kinase 13): involved in, IDA PMID:11726277; IBA
- MAP3K20 (mitogen-activated protein kinase kinase kinase 20): involved in, IDA PMID:11836244; IDA PMID:20559024; IDA PMID:32289254; IDA PMID:32610081; 1 more
- MAP3K5 (mitogen-activated protein kinase kinase kinase 5): involved in, IDA PMID:11096076
- MAP3K7 (mitogen-activated protein kinase kinase kinase 7): involved in, IDA PMID:9079627
- MAPK1 (mitogen-activated protein kinase 1): involved in, IDA PMID:11096076; IEA
- MAPK11 (mitogen-activated protein kinase 11): involved in, IDA PMID:35857590; IDA PMID:8663524; IEA
- MAPK13 (mitogen-activated protein kinase 13): involved in, IDA PMID:9218798
- MAPK14 (mitogen-activated protein kinase 14): involved in, IDA PMID:35857590; IMP PMID:7535770; IEA
- MAPK3 (mitogen-activated protein kinase 3): involved in, IDA PMID:11096076; IEA
- MAPK8 (mitogen-activated protein kinase 8): involved in, IDA PMID:11096076
- TAOK2 (TAO kinase 2): involved in, IDA PMID:11279118

Identifier: GO:0051403
Synonyms: stress-activated MAPK signaling pathway; stress-activated MAPK signalling pathway; stress-activated MAPKKK cascade; stress-activated MAPKKK signaling pathway; stress-activated MAPKKK signalling pathway
Parent terms: is a MAPK cascade; is a stress-activated protein kinase signaling cascade
